Organism: Homo sapiens
Source: miEAA, miRPathDB GO Biological process mature

microRNAs (3):
hsa-miR-29b-1-5p hsa-miR-34c-5p hsa-miR-205-5p

microRNA set: osteoblast development
